# positive regulation of organ growth

Organism: Caenorhabditis elegans
Source: Gene Ontology annotations
Aspect: biological process
Evidence codes: IMP mutant phenotype

Any process that activates or increases the frequency, rate or extent of growth of an organ of an organism.

Genes annotated directly (4):
- sma-4 (Dwarfin sma-4;MH2 domain-containing protein): involved in, IMP PMID:12397107
- sma-1 (Spectrin beta chain): involved in, IMP PMID:12397107
- dbl-1 (Protein dbl-1): involved in, IMP PMID:12397107
- sma-3 (Dwarfin sma-3): involved in, IMP PMID:12397107

Identifier: GO:0046622
Parent terms: is a regulation of organ growth; is a positive regulation of developmental growth; is a positive regulation of multicellular organismal process
Regulates: positively regulates organ growth
